Organism: Mus musculus
Source: DIANA-TarBase v9

Targets supported by HITS-CLIP (50):
- AI467606 (expressed sequence AI467606)
- B2m (beta-2 microglobulin)
- Bcl9l (B cell CLL/lymphoma 9-like)
- Bdp1 (B double prime 1, subunit of RNA polymerase III transcription initiation factor IIIB)
- Cfl2 (cofilin 2, muscle)
- Clic4 (chloride intracellular channel 4)
- Creb1 (cAMP responsive element binding protein 1)
- Ddx5 (DEAD box helicase 5)
- Dolpp1 (dolichyl pyrophosphate phosphatase 1)
- Eef1g (eukaryotic translation elongation factor 1 gamma)
- Eif5a (eukaryotic translation initiation factor 5A)
- Fam8a1 (family with sequence similarity 8, member A1)
- Gna11 (guanine nucleotide binding protein, alpha 11)
- Gne (glucosamine (UDP-N-acetyl)-2-epimerase/N-acetylmannosamine kinase)
- Golga4 (golgin A4)
- H13 (histocompatibility 13)
- Hdgf (heparin binding growth factor)
- Hells (helicase, lymphoid specific)
- Hspa4 (heat shock protein family A (Hsp70) member 4)
- Hyou1 (hypoxia up-regulated 1)
- Ints6 (integrator complex subunit 6)
- Itpkb (inositol 1,4,5-trisphosphate 3-kinase B)
- Klf9 (Kruppel-like transcription factor 9)
- Lgmn (legumain)
- Lif (leukemia inhibitory factor)
- Lnpep (leucyl/cystinyl aminopeptidase)
- Mob4 (MOB family member 4, phocein)
- Nfatc2ip (nuclear factor of activated T cells, cytoplasmic, calcineurin dependent 2 interacting protein)
- Nip7 (NIP7, nucleolar pre-rRNA processing protein)
- Npm1 (nucleophosmin 1)
- Nup98 (nucleoporin 98)
- Pgm2l1 (phosphoglucomutase 2-like 1)
- Plekha8 (pleckstrin homology domain containing A8)
- Prkar1a (protein kinase, cAMP dependent regulatory, type I, alpha)
- Prpf8 (pre-mRNA processing factor 8)
- Rpl8 (ribosomal protein L8)
- Rrm2 (ribonucleotide reductase M2)
- Setd1b (SET domain containing 1B)
- Sgk3 (serum/glucocorticoid regulated kinase 3)
- Srsf2 (serine and arginine-rich splicing factor 2)
- Sumf1 (sulfatase modifying factor 1)
- Susd6 (sushi domain containing 6)
- Taok1 (TAO kinase 1)
- Tars2 (threonyl-tRNA synthetase 2, mitochondrial (putative))
- Trak2 (trafficking protein, kinesin binding 2)
- Vps37a (vacuolar protein sorting 37A)
- Ythdc1 (YTH domain containing 1)
- Zfp217 (zinc finger protein 217)
- Zfyve1 (zinc finger, FYVE domain containing 1)
- Zfyve26 (zinc finger, FYVE domain containing 26)

microRNA: mmu-miR-5114
